Saccharolobus solfataricus: curated Gene Ontology annotations
Source: UniProt-GOA
Evidence codes: EXP inferred from experiment; IDA direct assay; ISS sequence or structural similarity

2-dehydro-3-deoxy-6-phosphogalactonate aldolase activity (molecular function, GO:0008674)
- O54288 (2-dehydro-3-deoxy-phosphogluconate/2-dehydro-3-deoxy-6-phosphogalactonate aldolase): enables, IDA PMID:12824170

2-dehydro-3-deoxy-phosphogluconate aldolase activity (molecular function, GO:0008675)
- O54288: enables, IDA PMID:12824170

2-oxoglutarate synthase activity (molecular function, GO:0047553)
- SSOP1_2914 (2-oxoacid:ferredoxin oxidoreductase subunit beta): enables, IDA PMID:16466637
- SSOP1_2913 (2-oxoacid:ferredoxin oxidoreductase subunit alpha): enables, IDA PMID:16466637

4 iron, 4 sulfur cluster binding (molecular function, GO:0051539)
- SSOP1_2914: enables, ISS

4-alpha-D-(1->4)-alpha-D-glucanotrehalose trehalohydrolase activity (molecular function, GO:0033942)
- treZ (Malto-oligosyltrehalose trehalohydrolase): enables, EXP PMID:22334583

D-glucose binding (molecular function, GO:0005536)
- gdh (Glucose 1-dehydrogenase): enables, IDA PMID:12824170; enables, IDA PMID:16556607

NAD+ binding (molecular function, GO:0070403)
- gdh: enables, IDA PMID:12824170

NADP+ binding (molecular function, GO:0070401)
- gdh: enables, IDA PMID:12824170; enables, IDA PMID:16556607

aldose 1-dehydrogenase activity (molecular function, GO:0047640)
- gdh: enables, EXP PMID:3827812; enables, EXP PMID:12824170

aryldialkylphosphatase activity (molecular function, GO:0004063)
- are (Arylesterase): enables, IDA PMID:18931117

arylesterase activity (molecular function, GO:0004064)
- are: enables, IDA PMID:18931117

galactose 1-dehydrogenase (NADP+) activity (molecular function, GO:0047910)
- gdh: enables, IDA PMID:12824170; enables, EXP PMID:3827812

galactose 1-dehydrogenase activity (molecular function, GO:0019151)
- gdh: enables, EXP PMID:12824170

galactose binding (molecular function, GO:0005534)
- gdh: enables, IDA PMID:12824170

glucose 1-dehydrogenase (NAD+) activity (molecular function, GO:0047934)
- gdh: enables, EXP PMID:12824170; enables, EXP PMID:3827812

glucose 1-dehydrogenase (NADP+) activity (molecular function, GO:0047935)
- gdh: enables, EXP PMID:12824170; enables, EXP PMID:3827812

glucose 1-dehydrogenase [NAD(P)+] activity (molecular function, GO:0047936)
- gdh: enables, IDA PMID:12824170

magnesium ion binding (molecular function, GO:0000287)
- SSOP1_2914: enables, ISS

pyruvate synthase activity (molecular function, GO:0019164)
- SSOP1_2914: enables, IDA PMID:16466637
- SSOP1_2913: enables, IDA PMID:16466637

thiamine pyrophosphate binding (molecular function, GO:0030976)
- SSOP1_2914: enables, ISS

xylose binding (molecular function, GO:0033222)
- gdh: enables, IDA PMID:16556607

zinc ion binding (molecular function, GO:0008270)
- gdh: enables, IDA PMID:16556607

galactose catabolic process via D-galactonate (biological process, GO:0033498)
- gdh: involved in, IDA PMID:12824170

non-phosphorylated glucose catabolic process (biological process, GO:0019595)
- gdh: involved in, IDA PMID:12824170

protein tetramerization (biological process, GO:0051262)
- gdh: involved in, IDA PMID:12824170; involved in, IDA PMID:16556607
